Disease: syndromic X-linked intellectual disability Najm type
Species: Xenopus tropicalis
Database: Alliance of Genome Resources disease annotations
Description: A syndromic X-linked intellectual disability characterized by severe intellectual disability, microcephaly with pontine and cerebellar hypoplasia that has material basis in heterozygous mutation or deletion in the CASK gene on chromosome Xp11.
Identifier: DOID:0060807
Synonyms: intellectual developmental disorder and microcephaly with pontine and cerebellar hypoplasia; Mental Retardation and Microcephaly with Pontine and Cerebellar Hypoplasia; MICPCH; MICPCH syndrome; MRXSNA; syndromic X-linked mental retardation, Najm type
Parent terms: is a syndromic X-linked intellectual disability; is a microcephaly
Evidence codes: IEA electronic annotation

Associated genes (4):
- cask (calcium/calmodulin-dependent serine protein kinase (MAGUK family)): implicated via orthology, IEA based on CASK (Hsa)
- csnk1d (casein kinase 1 delta): implicated via orthology, IEA based on HRR25 (Sce)
- csnk1e (casein kinase 1 epsilon): implicated via orthology, IEA based on HRR25 (Sce)
- rpl10 (ribosomal protein L10): implicated via orthology, IEA based on RPL10 (Sce)
